GO term: neurofibrillary tangle
Species: Bos taurus
Database: Gene Ontology annotations
Description: Intracellular mass of paired, helically wound protein filaments (also called PHF) lying in the cytoplasm of neuronal cell bodies and neuritic cell processes. Neurofibrillary tangles contain an abnormally phosphorylated form of a microtubule-associated protein, tau. The shape of these inclusions may resemble a flame or a star.
Identifier: GO:0097418
Parent terms: is a inclusion body
Aspect: cellular component
Evidence codes: IEA electronic annotation

Genes annotated directly (1):
- PICALM (phosphatidylinositol binding clathrin assembly protein): located in, IEA
